Cell type: Secretory cell, Airway epithelium
Species: Homo sapiens
Database: CellMarker 2.0
Cell Ontology: CL:0000151
Papers: Single-Cell and Population Transcriptomics Reveal Pan-epithelial Remodeling in Type 2-High Asthma. Cell reports 2020 (PMID 32640237) | Mapping development of the human intestinal niche at single cell resolution. American journal of respiratory and critical care medicine 2020 (PMID 33321047)
Tissue: Airway epithelium
Condition: normal

Marker genes (16):
- ADH7 (alcohol dehydrogenase 7 (class IV), mu or sigma polypeptide): experiment (PMID 32640237)
- ALDH1A1 (aldehyde dehydrogenase 1 family member A1): experiment (PMID 32640237)
- B4GALT5 (beta-1,4-galactosyltransferase 5): experiment (PMID 32640237)
- BPIFB1 (BPI fold containing family B member 1): experiment (PMID 32640237)
- KRT4 (keratin 4): experiment (PMID 32640237)
- MECOM (MDS1 and EVI1 complex locus): experiment (PMID 32640237)
- MUC5AC (mucin 5AC, oligomeric mucus/gel-forming): experiment (PMID 32640237)
- MUC5B (mucin 5B, oligomeric mucus/gel-forming): experiment (PMID 32640237)
- PIGR (polymeric immunoglobulin receptor): experiment (PMID 32640237)
- SCGB1A1 (secretoglobin family 1A member 1): experiment (PMID 32640237, 33321047)
- SERPINB3 (serpin family B member 3): experiment (PMID 32640237)
- SERPINB4 (serpin family B member 4): experiment (PMID 32640237)
- SLC16A9 (solute carrier family 16 member 9): experiment (PMID 32640237)
- SLC6A14 (solute carrier family 6 member 14): experiment (PMID 32640237)
- SLPI (secretory leukocyte peptidase inhibitor): experiment (PMID 32640237)
- WFDC2 (WAP four-disulfide core domain 2): experiment (PMID 32640237)
